Organism: Xenopus tropicalis
Source: Gene Ontology annotations
Aspect: biological process
Evidence codes: IBA biological aspect of ancestor

Genes annotated directly: involved in, IBA (9):
- atp12al (ATPase, H+/k+ transporting, nongastric, alpha polypeptide like)
- atp1a1 (ATPase Na+/K+ transporting subunit alpha 1)
- atp1a2 (ATPase, Na+/K+ transporting, alpha 2 polypeptide)
- atp1a3 (ATPase, Na+/K+ transporting, alpha 3 polypeptide)
- atp1b1 (ATPase Na+/K+ transporting subunit beta 1)
- atp1b2 (ATPase, Na+/K+ transporting, beta 2 polypeptide)
- atp1b3 (ATPase Na+/K+ transporting subunit beta 3)
- atp4a (ATPase H+/K+ transporting subunit alpha)
- atp4b (ATPase H+/K+ transporting subunit beta)

GO term: sodium ion export across plasma membrane
The directed movement of sodium ions from inside of a cell, across the plasma membrane and into the extracellular region.
Identifier: GO:0036376
Synonyms: sodium ion export from cell
Parent terms: is a sodium ion transmembrane transport; is a export across plasma membrane
